Phenotype: normal protein phosphorylation during cellular response to methyl methanesulfonate
Species: Schizosaccharomyces pombe
Database: PomBase single-locus phenotype annotations
Description: A cellular process phenotype observed in the vegetative growth phase of the life cycle in which the phosphorylation of one or more specific proteins is normal (i.e. indistinguishable from wild type) during a cellular response to methyl methanesulfonate.
Identifier: FYPO:0005395
Synonyms: normal protein phosphorylation during cellular response to methyl methanesulfonate during vegetative growth; normal protein phosphorylation during cellular response to MMS
Parent terms: is a normal protein phosphorylation during vegetative growth

Genes whose perturbation gives this phenotype (10):
- cds1 (replication checkpoint kinase cds1): cds1delta (deletion, Western blot assay) PMID:12196391
- chk1 (protein kinase Chk1): chk1delta (deletion, Western blot assay) PMID:12196391
- crb2 (DNA repair protein): crb2delta (deletion, Western blot assay) PMID:12196391
- hus1 (checkpoint clamp complex protein Hus1): hus1delta (deletion, Western blot assay) PMID:12196391
- mst1 (histone acetyltransferase, KAT5 family Mst1): mst1-L344S (amino_acid_mutation, Not assayed or wild type, Western blot assay) PMID:33723569
- rad17 (RFC-like checkpoint protein Rad17): rad17delta (deletion, Western blot assay) PMID:12196391
- rad26 (ATR checkpoint kinase regulatory subunit Rad26): rad26-delta20 (partial_amino_acid_deletion, Not assayed or wild type, Western blot assay) PMID:41729970; rad26-delta10 (partial_amino_acid_deletion, Not assayed or wild type, Western blot assay) PMID:41729970; rad26-delta30 (partial_amino_acid_deletion, Not assayed or wild type, Western blot assay) PMID:41729970
- rad3 (ATR checkpoint kinase Rad3): rad3delta (deletion, Western blot assay) PMID:12196391
- rad9 (checkpoint clamp complex protein Rad9): rad9delta (deletion, Western blot assay) PMID:12196391
- tel1 (ATM checkpoint kinase): tel1delta (deletion, Western blot assay) PMID:12196391
